microRNA set: RNA polymerase II transcription regulator complex (GO:0090575)
Species: Mus musculus
Database: miEAA, GO Annotations indirect mature

microRNAs (247):
mmu-miR-6940-3p, mmu-miR-7035-3p, mmu-miR-410-3p, mmu-miR-5135, mmu-miR-145a-5p, mmu-miR-7233-3p, mmu-miR-323-5p, mmu-miR-216a-5p, mmu-miR-1894-5p, mmu-miR-139-5p, mmu-miR-20a-5p, mmu-miR-654-3p, mmu-miR-181a-5p, mmu-miR-665-3p, mmu-miR-21a-5p, mmu-miR-1897-5p, mmu-miR-7042-3p, mmu-miR-759, mmu-miR-1946a, mmu-miR-1a-3p, mmu-miR-3089-5p, mmu-miR-93-5p, mmu-miR-290a-5p, mmu-miR-125a-5p, mmu-miR-669e-5p,
mmu-miR-449a-5p, mmu-miR-362-3p, mmu-miR-143-5p, mmu-miR-465a-5p, mmu-miR-20b-5p, mmu-miR-3097-3p, mmu-miR-30b-5p, mmu-miR-346-5p, mmu-miR-6901-3p, mmu-miR-298-5p, mmu-miR-3086-5p, mmu-miR-5125, mmu-miR-149-5p, mmu-miR-205-5p, mmu-miR-190a-5p, mmu-miR-3074-5p, mmu-miR-709, mmu-miR-677-5p, mmu-miR-3090-3p, mmu-miR-344b-3p, mmu-miR-384-3p, mmu-miR-136-5p, mmu-miR-431-5p, mmu-miR-1b-5p, mmu-miR-467f,
mmu-miR-7013-3p, mmu-miR-1199-5p, mmu-miR-690, mmu-miR-344d-3p, mmu-miR-511-3p, mmu-miR-34b-3p, mmu-miR-466a-5p, mmu-miR-329-3p, mmu-miR-466k, mmu-miR-22-3p, mmu-miR-7685-5p, mmu-miR-5101, mmu-miR-340-5p, mmu-miR-24-1-5p, mmu-miR-125b-5p, mmu-miR-3065-5p, mmu-miR-211-5p, mmu-miR-451a, mmu-miR-466b-3p, mmu-miR-466e-5p, mmu-miR-3082-3p, mmu-miR-1981-5p, mmu-miR-653-5p, mmu-miR-146b-5p, mmu-miR-10a-3p,
mmu-miR-3082-5p, mmu-miR-191-5p, mmu-miR-376b-3p, mmu-miR-27a-5p, mmu-miR-434-3p, mmu-miR-466i-5p, mmu-miR-764-3p, mmu-miR-221-3p, mmu-miR-301b-3p, mmu-miR-539-5p, mmu-miR-3102-5p, mmu-miR-34c-5p, mmu-miR-3102-3p, mmu-miR-34b-5p, mmu-miR-743a-3p, mmu-miR-1264-3p, mmu-miR-344e-3p, mmu-miR-1896, mmu-miR-1929-5p, mmu-miR-1941-5p, mmu-miR-680, mmu-miR-297a-5p, mmu-miR-186-5p, mmu-miR-3473c, mmu-miR-138-5p,
mmu-miR-326-3p, mmu-miR-465c-5p, mmu-miR-125b-1-3p, mmu-miR-10b-5p, mmu-miR-466l-5p, mmu-miR-291a-5p, mmu-let-7b-5p, mmu-miR-467g, mmu-miR-297b-5p, mmu-miR-320-3p, mmu-miR-3965, mmu-miR-146a-5p, mmu-miR-669c-3p, mmu-miR-466m-3p, mmu-miR-31-5p, mmu-miR-324-3p, mmu-miR-5119, mmu-miR-465b-5p, mmu-miR-466q, mmu-miR-351-5p, mmu-miR-323-3p, mmu-miR-330-5p, mmu-miR-466m-5p, mmu-miR-466h-3p, mmu-miR-425-5p,
mmu-miR-181b-5p, mmu-miR-325-3p, mmu-miR-185-5p, mmu-miR-380-3p, mmu-miR-9-5p, mmu-miR-712-5p, mmu-miR-297c-5p, mmu-miR-466a-3p, mmu-miR-203-5p, mmu-miR-19b-3p, mmu-miR-207, mmu-miR-743b-3p, mmu-miR-6927-3p, mmu-miR-7026-5p, mmu-miR-541-5p, mmu-miR-3110-5p, mmu-miR-7a-5p, mmu-miR-377-3p, mmu-miR-669m-3p, mmu-miR-23b-3p, mmu-miR-743b-5p, mmu-miR-877-5p, mmu-miR-107-3p, mmu-miR-615-3p, mmu-miR-466i-3p,
mmu-miR-361-5p, mmu-miR-24-3p, mmu-let-7a-5p, mmu-miR-669f-3p, mmu-miR-124-3p, mmu-miR-291b-5p, mmu-miR-27b-3p, mmu-miR-3473d, mmu-miR-199a-5p, mmu-miR-101b-3p, mmu-miR-200c-3p, mmu-miR-16-5p, mmu-miR-706, mmu-miR-339-5p, mmu-miR-344f-3p, mmu-miR-27a-3p, mmu-miR-466f, mmu-miR-466e-3p, mmu-miR-210-3p, mmu-miR-3091-5p, mmu-miR-466c-3p, mmu-miR-466l-3p, mmu-miR-7648-5p, mmu-miR-26a-5p, mmu-miR-7b-5p,
mmu-miR-106a-5p, mmu-miR-17-5p, mmu-miR-675-3p, mmu-miR-1971, mmu-miR-804, mmu-miR-24-2-5p, mmu-miR-122-5p, mmu-miR-590-5p, mmu-miR-450b-5p, mmu-miR-671-3p, mmu-miR-101a-3p, mmu-miR-129-1-3p, mmu-miR-466p-3p, mmu-miR-466h-5p, mmu-miR-155-5p, mmu-miR-292a-5p, mmu-miR-466p-5p, mmu-miR-17-3p, mmu-miR-7217-5p, mmu-miR-128-3p, mmu-miR-106b-5p, mmu-miR-590-3p, mmu-miR-1198-5p, mmu-miR-466j, mmu-miR-3572-3p,
mmu-miR-375-3p, mmu-miR-30e-5p, mmu-miR-3067-5p, mmu-miR-876-5p, mmu-miR-3064-5p, mmu-miR-134-5p, mmu-miR-5106, mmu-miR-5126, mmu-miR-297b-3p, mmu-miR-363-5p, mmu-miR-692, mmu-miR-6945-3p, mmu-miR-674-5p, mmu-miR-26b-5p, mmu-miR-15a-5p, mmu-miR-3085-3p, mmu-miR-717, mmu-miR-883b-5p, mmu-miR-466f-3p, mmu-miR-466n-3p, mmu-miR-547-3p, mmu-miR-466d-3p, mmu-miR-143-3p, mmu-miR-144-3p, mmu-miR-342-3p,
mmu-miR-669m-5p, mmu-miR-200b-3p, mmu-miR-23a-3p, mmu-miR-10a-5p, mmu-miR-1933-3p, mmu-miR-875-5p, mmu-miR-3969, mmu-miR-129-5p, mmu-miR-466d-5p, mmu-miR-3087-3p, mmu-miR-466o-3p, mmu-miR-1195, mmu-miR-6951-5p, mmu-miR-5132-5p, mmu-miR-696, mmu-miR-129-2-3p, mmu-miR-350-3p, mmu-miR-200a-3p, mmu-miR-223-3p, mmu-miR-150-5p, mmu-miR-758-3p, mmu-miR-1187
